# systemic acquired resistance

Organism: Arabidopsis thaliana
Source: Gene Ontology annotations
Aspect: biological process
Evidence codes: IBA biological aspect of ancestor; IDA direct assay; IEA electronic annotation; IEP expression pattern; IGI genetic interaction; IMP mutant phenotype; IPI physical interaction; TAS traceable author statement

The salicylic acid-mediated response to a pathogen which confers broad spectrum resistance.

Genes annotated directly (49):
- ACP4 (acyl carrier protein 4): involved in, IMP PMID:19218086
- ALD1 (AGD2-like defense response protein 1): acts upstream of or within, IDA PMID:28330936
- ASPG1 (Eukaryotic aspartyl protease family protein): acts upstream of or within, IMP PMID:24755512
- AT1G09750 (Eukaryotic aspartyl protease family protein): acts upstream of or within, IEP PMID:24755512
- AT1G29660 (GDSL-like Lipase/Acylhydrolase superfamily protein): acts upstream of or within, IEP PMID:24755512
- AT3G05180 (GDSL-like Lipase/Acylhydrolase superfamily protein): acts upstream of or within, IEP PMID:24755512
- AT3G07690 (6-phosphogluconate dehydrogenase family protein): acts upstream of or within, IMP PMID:21441932
- AT5G03350 (Legume lectin family protein): acts upstream of or within, IDA PMID:24755512 | involved in, IBA
- AT5G10760 (Eukaryotic aspartyl protease family protein): acts upstream of or within, IMP PMID:24755512
- AT5G52810 (NAD(P)-binding Rossmann-fold superfamily protein): acts upstream of or within, IDA PMID:28330936
- AZI1 (azelaic acid induced 1): acts upstream of or within, IMP PMID:19342588
- BGL2 (beta-1,3-glucanase 2): acts upstream of or within, IEP PMID:1392589; IEP PMID:17419843
- CHI (chitinase): acts upstream of or within, IEP PMID:24755512
- CPN60B (chaperonin 60 beta): acts upstream of or within, IMP PMID:12668771
- CPR5 (CPR5 protein): acts upstream of or within, IMP PMID:11090217; TAS PMID:11090217; TAS PMID:11439127
- DIR1 (Bifunctional inhibitor/lipid-transfer protein/seed storage 2S albumin superfamily protein): acts upstream of or within, IMP PMID:12353036; IMP PMID:23847635 | involved in, IEA
- DOX1 (Peroxidase superfamily protein): involved in, IMP PMID:22199234
- EDS1 (alpha/beta-Hydrolases superfamily protein): acts upstream of or within, IEP PMID:17419843
- EDS16 (ADC synthase superfamily protein): acts upstream of or within, IMP PMID:11734859; IEP PMID:17419843
- EP1 (receptor-like protein kinase-related family protein): acts upstream of or within, IEP PMID:24755512
- FLD (protein FLOWERING locus D-like protein): acts upstream of or within positive effect, IMP PMID:32392578
- FMO1 (flavin-dependent monooxygenase 1): acts upstream of or within, IEP PMID:17419843; IDA PMID:29576453
- FVE (Transducin family protein / WD-40 repeat family protein): acts upstream of or within positive effect, IMP PMID:32392578
- GLIP1 (GDSL lipase 1): involved in, IMP PMID:16126835
- GLY1 (NAD-dependent glycerol-3-phosphate dehydrogenase family protein): acts upstream of or within, IMP PMID:14729910
- ILA (ILITYHIA): acts upstream of or within, IMP PMID:20360018
- JAR1 (Auxin-responsive GH3 family protein): acts upstream of or within, IEP PMID:17419843
- JMJ14 (JUMONJI 14): involved in, IMP PMID:31622519
- MES1 (methyl esterase 1): acts upstream of or within, IGI with GenBank:AY485932 PMID:18643994
- MES7 (methyl esterase 7): acts upstream of or within, IGI with GenBank:AY485932 PMID:18643994
- MES9 (methyl esterase 9): acts upstream of or within, IGI with GenBank:AY485932 PMID:18643994
- MOS7 (nuclear pore complex protein-like protein): acts upstream of or within, IMP PMID:19700630
- NLA (SPX (SYG1/Pho81/XPR1) domain-containing protein): acts upstream of or within, IMP PMID:18753285
- NPR1 (regulatory protein (NPR1)): acts upstream of or within, TAS PMID:11418339; IEP PMID:17419843
- NPR3 (NPR1-like protein 3): acts upstream of or within, IGI with NPR4 PMID:22699612 | involved in, IEA
- NPR4 (NPR1-like protein 4): acts upstream of or within, IGI with NPR3 PMID:22699612 | involved in, IEA
- PAD4 (alpha/beta-Hydrolases superfamily protein): acts upstream of or within, IEP PMID:17419843
- PEN3: acts upstream of or within, IMP PMID:16473969
- PNP-A (plant natriuretic peptide A): acts upstream of or within, IEP PMID:24755512 | involved in, IEA
- PR1 (pathogenesis-related protein 1): acts upstream of or within, IEP PMID:1392589 | involved in, IBA
- PR4 (pathogenesis-related 4): acts upstream of or within, IEP PMID:17419843 | involved in, IBA
- PR5 (pathogenesis-related protein 5): acts upstream of or within, IEP PMID:1392589; IEP PMID:17419843
- REF6 (relative of early flowering 6): acts upstream of or within positive effect, IMP PMID:32392578
- SNI1 (negative regulator of systemic acquired resistance (SNI1)): acts upstream of or within, TAS PMID:10339621
- SWP (RNA polymerase II transcription mediator): acts upstream of or within, IEP PMID:23607369
- TGA6 (TGACG motif-binding factor 6): acts upstream of or within, IPI with NPR1 PMID:10339621
- WHY1 (ssDNA-binding transcriptional regulator): involved in, IMP PMID:14960277
- WRKY33 (WRKY DNA-binding protein 33): acts upstream of or within, IMP PMID:30228125
- XYL4 (beta-D-xylosidase 4): acts upstream of or within, IEP PMID:24755512

Genes annotated directly: involved in, IBA (9):
AT1G53060, AT1G53070, AT1G53080, AT3G15356, AT3G16530, AT4G07820, AT4G33710, AT5G26130, PRB1

Genes annotated directly: involved in, IEA (9):
- AT4G30380 (Barwin-related endoglucanase)
- AT5G05960 (Bifunctional inhibitor/lipid-transfer protein/seed storage 2S albumin superfamily protein)
- AT5G55460 (Bifunctional inhibitor/lipid-transfer protein/seed storage 2S albumin superfamily protein)
- AT5G55410 (Bifunctional inhibitor/lipid-transfer protein/seed storage 2S albumin superfamily protein)
- AT5G48490 (Bifunctional inhibitor/lipid-transfer protein/seed storage 2S albumin superfamily protein)
- AT2G37870 (Bifunctional inhibitor/lipid-transfer protein/seed storage 2S albumin superfamily protein)
- AT3G07450 (Bifunctional inhibitor/lipid-transfer protein/seed storage 2S albumin superfamily protein)
- AT3G53980 (Bifunctional inhibitor/lipid-transfer protein/seed storage 2S albumin superfamily protein)
- AT5G55450 (Bifunctional inhibitor/lipid-transfer protein/seed storage 2S albumin superfamily protein)

Shown not to apply (1):
- ELP2 (elongator protein 2): involved in, IMP PMID:20807211

Complexes and other annotated entities (1):
- WHY1 complex: involved in, IMP PMID:14960277

Further genes annotated to more specific terms (17):
- AGD2
- AHBP-1B (bZIP transcription factor family protein)
- AT3G01327 (ECA1-like gametogenesis related family protein)
- AT3G48080 (alpha/beta-Hydrolases superfamily protein)
- AT3G52130 (Bifunctional inhibitor/lipid-transfer protein/seed storage 2S albumin superfamily protein)
- AT4G26120 (Ankyrin repeat family protein / BTB/POZ domain-containing protein)
- AT5G65600 (Concanavalin A-like lectin protein kinase family protein)
- EMB3142 (nuclear pore complex protein (DUF3414))
- HDS (4-hydroxy-3-methylbut-2-enyl diphosphate synthase)
- LSD1 (LSD1 zinc finger family protein)
- MKK7 (MAP kinase kinase 7)
- MPK4 (MAP kinase 4)
- OBF5 (OCS-element binding factor 5)
- SAG101 (senescence-associated gene 101)
- SNC1 (TIR-NBS-LRR class disease resistance protein)
- TGA3 (transcription factor TGA3)
- WRKY70 (WRKY DNA-binding protein 70)

Identifier: GO:0009627
Synonyms: salicylic acid-dependent systemic resistance
Parent terms: is a defense response to symbiont
Child terms with annotated genes: systemic acquired resistance, salicylic acid mediated signaling pathway (26)
